PCDHA7 (Homo sapiens): relations recorded in curated interaction databases

PCDHA7 interacts with ABL1 (IntAct) [PMID 17474147]; APP (BioGRID) [PMID 21832049]; CRK (IntAct) [PMID 17474147]; HSPA5 (BioGRID) [PMID 33961781]; KLRG2 (BioGRID) [PMID 33961781]; PCDHA10 (IntAct/BioGRID) [PMID 28514442, 33961781]; PCDHA12 (BioGRID) [PMID 33961781]; PCDHA2 (BioGRID) [PMID 33961781]; PCDHA4 (IntAct/BioGRID) [PMID 28514442, 33961781]; PCDHA8 (BioGRID) [PMID 33961781]; PCDHA9 (IntAct/BioGRID) [PMID 28514442, 33961781]; RAET1L (BioGRID) [PMID 33961781].